lymphocyte activation involved in immune response
Bos taurus, Gene Ontology annotations

A change in morphology and behavior of a lymphocyte resulting from exposure to a specific antigen, mitogen, cytokine, chemokine, cellular ligand, or soluble factor, leading to the initiation or perpetuation of an immune response.

Identifier: GO:0002285
Parent terms: is a leukocyte activation involved in immune response; is a lymphocyte activation
Child terms with annotated genes: T cell activation involved in immune response (53); B cell activation involved in immune response (49); natural killer cell activation involved in immune response (31)
Aspect: biological process
Evidence codes: IEA electronic annotation

Genes annotated directly (1):
- NFKBIZ (NFKB inhibitor zeta): involved in, IEA

Further genes annotated to more specific terms (74):
- A0A3Q1LPD3
- BATF (basic leucine zipper ATF-like transcription factor)
- CD180 (CD180 molecule)
- CD19 (CD19 molecule)
- CD244 (CD244 molecule)
- CD74 (CD74 molecule)
- CORO1A (coronin 1A)
- DLL1 (delta like canonical Notch ligand 1)
- DOCK10 (dedicator of cytokinesis 10)
- EOMES (eomesodermin)
- EXOSC3 (exosome component 3)
- F2RL1 (F2R like trypsin receptor 1)
- GPR183 (G protein-coupled receptor 183)
- HMGB1 (high mobility group box 1)
- IFN-TAU (interferon-tau-like)
- IFN-tau-c1 (interferon tau c1)
- IFNAA (interferon alpha-A)
- IFNAB (interferon-alpha-B)
- IFNAC (IFN-alpha C)
- IFNAD (interferon-alpha-D)
- IFNAG (interferon alpha G)
- IFNAH (interferon alpha H)
- IFNB1 (interferon, beta 1, fibroblast)
- IFNB2
- IFNB3 (interferon, beta 3)
- IFNE (interferon epsilon)
- IFNK (interferon kappa)
- IFNT2 (interferon tau)
- IFNT3 (interferon tau-3)
- IFNW1 (interferon, omega 1)
- IL10 (interleukin 10)
- IL21 (interleukin 21)
- IL6 (interleukin 6)
- INFAF (interferon alpha F)
- IRF4 (interferon regulatory factor 4)
- IRF8 (interferon regulatory factor 8)
- ITGAL (integrin subunit alpha L)
- KMT2A (lysine methyltransferase 2A)
- LFNG (LFNG O-fucosylpeptide 3-beta-N-acetylglucosaminyltransferase)
- LOC112445660 (interferon tau-1)
- LOC112447878 (interferon beta-3)
- LOC132345931 (interferon alpha-H-like)
- LOC523244 (interferon alpha-B-like)
- LOC523509 (interferon omega-1)
- LOC618947 (interferon alpha-B-like)
- LOC781948 (interferon omega-1)
- LOC783912 (interferon alpha-H)
- LOC784525 (interferon beta-2)
- LY9 (lymphocyte antigen 9)
- MFNG (MFNG O-fucosylpeptide 3-beta-N-acetylglucosaminyltransferase)
- MTOR (mechanistic target of rapamycin kinase)
- MYB (MYB proto-oncogene, transcription factor)
- NBN (nibrin)
- NKG7 (natural killer cell granule protein 7)
- NOTCH2 (notch receptor 2)
- P07348
- PHF14 (PHD finger protein 14)
- PLXNA1 (plexin A1)
- POU2AF1 (POU class 2 homeobox associating factor 1)
- PTK2B (protein tyrosine kinase 2 beta)
- RNF168 (ring finger protein 168)
- RNF8 (ring finger protein 8)
- SEMA4A (semaphorin 4A)
- SEMA6D (semaphorin 6D)
- ST3GAL1 (ST3 beta-galactoside alpha-2,3-sialyltransferase 1)
- STAT3 (signal transducer and activator of transcription 3)
- STX11 (syntaxin 11)
- STXBP2 (syntaxin binding protein 2)
- TBX21 (T-box transcription factor 21)
- TMEM98 (transmembrane protein 98)
- TNFSF18 (TNF superfamily member 18)
- TREM2 (triggering receptor expressed on myeloid cells 2)
- TYROBP (transmembrane immune signaling adaptor TYROBP)
- VAMP8 (vesicle associated membrane protein 8)
